Organism: Homo sapiens
Source: Enrichr library DepMap WG CRISPR Screens Broad CellLines 2019
Set type: genes whose CRISPR knockout reduces the fitness of a cancer cell line
Resource: https://depmap.org/

Genes (475):
GATAD2A, NUDT16L1, PRAMEF17, ZFP57, HLA-A, OR4N2, TOX4, PAPOLA, PDCL, ELOVL1, KIF18B, TREML2, ADSS2, PDCD6IP, GALE, DLST, ARPC2, TIPRL, MBD2, MPND, MYB, SMPD2, CNN1, TOP2B, ATIC,
GOLGA6L10, NFATC2IP, ZZZ3, KPNA6, INTS12, PAICS, ABCG1, CHLSN, IRF2BP2, CHST4, RREB1, UBE2G2, CERS2, DEFB4A, TADA2B, H2AC18, MSRB1, OGDH, CCNL2, TEAD3, MBNL1, DDHD2, POLE3, FLT3, DPPA5,
SPTSSA, CYB5B, KRTAP10-9, CYB561, USP1, THUMPD1, ZSWIM8, PSPC1, TUBA4A, NDUFS8, RABGEF1, USP17L5, TMX1, SYVN1, WDR86, MARCHF5, RAB10, ALAD, DLD, AHCYL1, BOLA2, ARID2, ENSA, ACD, MRTFA,
BTAF1, GART, IREB2, CHTF18, UROS, EPN1, FAM174C, NBPF15, RHOA, RAC3, GGT1, UBE2T, RPIA, RBM34, HERC2, PPCDC, CDK13, GPRIN2, NDUFS1, ARF1, CNEP1R1, ZC3H11A, RMI2, SGPP1, MED24,
MEIS1, FBXO7, PRR22, DDN, KMT2D, DPF2, DOLPP1, OGFOD1, LCE1E, RFFL, CHRAC1, TFAP4, TRIR, CCDC144A, PSG8, AAAS, XRCC1, CTDNEP1, ALAS1, TMED10, RFWD3, JADE2, YME1L1, LIPT1, SOS1,
CTC1, LEO1, LRWD1, NCLN, CCND3, TESK1, TAF6L, HSD11B1L, RFK, DPH1, SLC35E2A, KXD1, AHRR, TGFBRAP1, DENND4A, TADA1, PPM1D, VENTX, NDUFS3, MON2, PARN, MTCH2, CST3, VPS8, TMEM208,
CDCA3, CBLN1, FCGR1BP, CNOT4, KRTAP5-9, ST20, FANCF, TYMS, OR3A3, CITED2, SMARCC1, CMIP, QRICH1, CEBPA, CHCHD3, C1QTNF9B, OR8A1, NIPBL, PTMA, PEDS1, PRAMEF5, FOSL2, FZR1, MINDY2, NPIPB6,
EIF4EBP1, LIN54, CERT1, SPTLC2, TVP23C, WDR59, PRKAA1, OR10C1, VCPIP1, DYRK1A, STAT5B, RAB11A, ARMH3, ATP13A1, DPH5, FSAF1, SUPT7L, BCL11A, FANCE, LST1, EML2-AS1, PAGR1, TMEM127, WASHC3, GET4,
DACH1, TBCK, CLK2, FANCI, TEPSIN, RBSN, TULP1, GOLGA8N, STN1, RAB5C, DAZAP1, HEATR3, NMNAT1, HNRNPA1L2, TTC14, SMAGP, SLX9, DTX2, SAMD4B, BRMS1, GIGYF1, TIPARP, COQ7, BRIP1, MED25,
BAZ1B, ZFP36L2, DCPS, MEF2D, RHPN1, ODR4, EMC6, H2AC14, ABCB10, SPAG11B, PTAR1, DPY30, SH3GL1, CAMLG, OR2A1, ATP2B1, HMBS, C8orf33, SMUG1, CNOT11, AMY2A, GON4L, SPI1, SUPT20H, PI4KB,
GOT2, FPGS, WASHC2C, EP300, RNF139, NCKAP1L, WSB1, H2BC15, E2F3, ESPN, WDR48, JMJD1C, IRS2, C3orf38, STT3B, CPAMD8, IQGAP3, LSM10, UBE2S, PLAGL2, H2BC3, MED13L, CFB, C16orf86, TSC2,
C19orf25, ZNHIT1, KAT2A, CCDC137, DPH2, ACTR3, CTAGE9, MEAF6, HSD3B1, SP3, H3C7, PSMD9, AFF3, DIDO1, AP1M1, CCND2, MTA2, GLRX3, PAXIP1, NAMPT, GATAD1, NDUFB2, S100A11, RUNX2, STEAP3,
TCF3, VPS37B, SMARCA5, TSC1, CARM1, BCL2, RHEB, H2AC7, CAB39, BPTF, FBXW11, UMPS, RBM12, H4C12, SYNCRIP, RAD1, STK11, HNRNPA2B1, PSMF1, RBM15, H3-3B, STRADA, CEP55, LPCAT3, CENPP,
SLC39A10, GNG5, LTB4R2, BORCS8, RAD54L2, SMARCD2, KRTDAP, AZIN1, RPS6KA1, RBM7, KRTAP10-1, ZFTRAF1, MDM2, ATP23, TRIM33, NDUFC2, UBE2J2, CSDE1, SLC35G6, MGAT1, MED15, MEN1, WSB2, TMEM240, ZNF622,
SET, CYFIP1, ARHGAP45, CHTOP, ZNF133, BRPF1, NIPAL2, NKX2-5, GFI1, MEF2C, FAAP100, GFPT1, PSIP1, CTDSPL2, TPGS1, CBFB, OR1E2, ARF6, MOK, ZNF469, LLPH, NDUFB3, LIG3, PA2G4, ATP6V0E1,
SYT15, PPIAL4G, IPPK, PTTG1, CDC42SE1, IMPA2, NDUFC1, ZFP64, TM9SF2, GAB2, KAT7, NPIPA5, ZNF506, VPS72, ABHD12, HEATR5B, LIAS, PRKAR1A, PDS5A, BORCS7, FANCL, IRF8, TRIP13, DERL2, SLC3A2,
HOXA7, TAF5L, ATP1B3, SPRING1, NPIPB5, CYP4F11, TAF3, ZNF155, SREK1, ZC3H13, ERCC4, CS, BLTP2, MTF1, MAML1, COQ5, ACLY, H2BC10, FANCG, HOXD13, EIF2AK4, ZEB2, CNP, COX11, C19orf38,
AP1G1, SLC52A2, CCDC74B, IWS1, RBM33, TMEM97, ATXN2L, APOC1, SREBF1, MARCHF6, TWF1, NCALD, RNASEH2A, C4A, SLC4A5, FANCA, RER1, RHOF, MICU1, FANCC, SPDYE1, VPS45, KMT2A, CAD, TCEA1,
NAA40, RBM5, NAPRT, TBL1XR1, RAB7A, MAD2L1BP, UBAP2L, HDGFL2, HTRA2, FECH, DDX17, SLC71A1, TSR3, OR51M1, SLC5A3, PARP10, SP1, LRP8, COX4I1, XPOT, RFC1, OR2A4, ATG4B, SIK3, NSMCE4A

Set: MOLM-13
